Organism: Mus musculus
Source: miEAA, miRWalk GO mature

microRNAs (4):
mmu-miR-17-5p, mmu-miR-19b-3p, mmu-miR-26a-5p, mmu-miR-7b-5p

microRNA set: GO0015816 glycine transport
